Organism: Rattus norvegicus
Source: Gene Ontology annotations
Aspect: molecular function
Evidence codes: ISO sequence orthology

Genes annotated directly (1):
- Txnrd1 (thioredoxin reductase 1): enables, ISO

GO term: methylseleninic acid reductase activity
Catalysis of the reaction: NADPH + H+ + CH3SeO2H = NADP+ + CH3SeOH + H2O.
Identifier: GO:0098626
Parent terms: is a oxidoreductase activity, acting on NAD(P)H
